Transcription factor: ZNF530 (zinc finger protein 530)
Species: Homo sapiens
Database: TFLink, small- and large-scale evidence

Targets (23):
ZMIZ1, RND1, GM2A, TINAGL1, IL32, MARVELD1, ARL8A, PPM1E, RGMB, PDIA5, SDC4, MAD1L1, TTC23L, TBC1D23, STAT6, PDLIM2, MTFMT, NCAPG, ACSL3, PCGF2, NUP155, KLHL27, TTC1
